Organism: Danio rerio
Source: Gene Ontology annotations
Aspect: biological process
Evidence codes: IBA biological aspect of ancestor; IEA electronic annotation

Genes annotated directly (1):
- pfklb (phosphofructokinase, liver b): involved in, IEA; IBA

Genes annotated directly: involved in, IEA (4):
pfkmb, pfkpb, pfkpa, pfkla

GO term: fructose 6-phosphate metabolic process
The chemical reactions and pathways involving fructose 6-phosphate, also known as F6P. The D-enantiomer is an important intermediate in glycolysis, gluconeogenesis, and fructose metabolism.
Identifier: GO:0006002
Synonyms: fructose 6-phosphate metabolism
Parent terms: is a organophosphate metabolic process; is a carbohydrate derivative metabolic process
